# autosomal recessive intellectual developmental disorder 46

Organism: Homo sapiens
Source: Alliance of Genome Resources disease annotations
Evidence codes: IAGP association of genotype and phenotype

An autosomal recessive intellectual developmental disorder that has material basis in homozygous mutation in the NDST1 gene on chromosome 5q33.

Associated genes (1):
- NDST1 (N-deacetylase and N-sulfotransferase 1): implicated, IAGP

Identifier: DOID:0081210
Synonyms: intellectual disability, autosomal recessive 46; mental retardation, autosomal recessive 46; MRT46; NDST1-RELATED CONDITION
Parent terms: is a autosomal recessive intellectual developmental disorder
